progressive hypotonia-intellectual disability-facial dysmorphism syndrome due to FYVE-defective RBSN
Homo sapiens, GenCC gene-disease validity submissions

Identifier: MONDO:0971138

Genes (1):
- RBSN (rabenosyn, RAB effector): supportive (autosomal recessive, Orphanet) PMID:35652444
